Organism: Canis lupus familiaris
Source: Gene Ontology annotations
Aspect: cellular component
Evidence codes: IBA biological aspect of ancestor; IEA electronic annotation

Genes annotated directly (1):
- RRP8 (ribosomal RNA processing 8): part of, IBA; IEA

GO term: eNoSc complex
A chromatin silencing complex that recruits histone-modifying enzymes and upregulates silencing of rDNA in response to glucose starvation.
Identifier: GO:0061773
Synonyms: energy dependent nucleolar silencing complex
Parent terms: is a chromatin silencing complex; part of nucleolus
